L-methionine salvage from L-homocysteine
Homo sapiens, Biocyc, Enrichment Map gene sets

Identifier: ADENOSYLHOMOCYSCAT-PWY

Genes (3):
MTR BHMT BHMT2
